microRNA set: GO0060707 trophoblast giant cell differentiation
Species: Homo sapiens
Database: miEAA, miRWalk GO mature

microRNAs (20):
hsa-miR-223-3p hsa-miR-215-5p hsa-miR-125a-5p hsa-miR-335-5p hsa-miR-26b-5p hsa-miR-125b-5p hsa-miR-196a-5p hsa-miR-199a-5p hsa-miR-124-3p hsa-miR-153-3p hsa-let-7b-5p hsa-miR-346 hsa-miR-192-5p hsa-miR-330-5p hsa-miR-203a-3p hsa-miR-26a-5p hsa-let-7d-5p hsa-miR-877-5p hsa-miR-30c-5p hsa-miR-204-5p
